Organism: Mus musculus
Source: NCI-Nature Pathway Interaction Database, Enrichment Map gene sets
Note: members projected from human orthologs

Genes (30):
Camk2b, Dab2ip, Grb2, Hras, Kras, Lgals1, Lgals3, Nf1, Nras, Plce1, Prkca, Prkcb, Prkce, Prkcz, Rabgef1, Rasa1, Rasa2, Rasa4, Rasal1, Rasgrf1, Rasgrf2, Rasgrp1, Rasgrp2, Rasgrp3, Rasgrp4,
Rin1, Rras, Sos1, Sos2, Syngap1

Pathway: Regulation of Ras family activation
